transposase activity
Homo sapiens, Gene Ontology annotations

Catalysis of the transposition of transposable elements or transposons. Transposases are involved in recombination required for transposition and are site-specific for the transposon/transposable element.

Identifier: GO:0004803
Parent terms: is a catalytic activity, acting on DNA
Aspect: molecular function
Evidence codes: IBA biological aspect of ancestor; IDA direct assay; IEA electronic annotation; IMP mutant phenotype

Genes annotated directly (2):
- PGBD5 (piggyBac transposable element derived 5): enables, IDA PMID:26406119; IMP PMID:27491780; IEA; IBA
- THAP9 (THAP domain containing 9): enables, IDA PMID:23349291; IBA
